Organism: Homo sapiens
Source: Enrichr library BioPlex 2017
Set type: proteins that physically interact with the named protein or belong to its complex
Resource: http://bioplex.hms.harvard.edu/

Genes (46):
- AHR (aryl hydrocarbon receptor)
- AMER1 (APC membrane recruitment protein 1)
- CENPB (centromere protein B)
- COQ6 (coenzyme Q6, monooxygenase)
- DDX24 (DEAD-box helicase 24)
- DMXL2 (Dmx like 2)
- GUF1 (GTP binding elongation factor GUF1)
- HEATR1 (HEAT repeat containing 1)
- HSPA8 (heat shock protein family A (Hsp70) member 8)
- KBTBD7 (kelch repeat and BTB domain containing 7)
- KDM5B (lysine demethylase 5B)
- KIAA0232 (KIAA0232)
- MAD2L2 (mitotic arrest deficient 2 like 2)
- MADD (MAP kinase activating death domain)
- MCM8 (minichromosome maintenance 8 homologous recombination repair factor)
- MDM2 (MDM2 proto-oncogene)
- MKS1 (MKS transition zone complex subunit 1)
- MTPAP (mitochondrial poly(A) polymerase)
- NME4 (NME/NM23 nucleoside diphosphate kinase 4)
- NSMCE4A (NSE4A component of SMC5/6 complex)
- OTUD4 (OTU deubiquitinase 4)
- PDPR (pyruvate dehydrogenase phosphatase regulatory subunit)
- PKN3 (protein kinase N3)
- POLG (DNA polymerase gamma, catalytic subunit)
- PSME3 (proteasome activator subunit 3)
- RNF126 (ring finger protein 126)
- RRBP1 (ribosome binding protein 1)
- SMC6 (structural maintenance of chromosomes 6)
- STARD3 (StAR related lipid transfer domain containing 3)
- TRAF7 (TNF receptor associated factor 7)
- TSPYL2 (TSPY like 2)
- TTC28 (tetratricopeptide repeat domain 28)
- TUBA1A (tubulin alpha 1a)
- TUBB1 (tubulin beta 1 class VI)
- TUBB3 (tubulin beta 3 class III)
- TUBB4A (tubulin beta 4A class IVa)
- TUBB8 (tubulin beta 8 class VIII)
- USP12 (ubiquitin specific peptidase 12)
- USP34 (ubiquitin specific peptidase 34)
- USP46 (ubiquitin specific peptidase 46)
- VIRMA (vir like m6A methyltransferase associated)
- WDR20 (WD repeat domain 20)
- WDR48 (WD repeat domain 48)
- WDR59 (WD repeat domain 59)
- ZMYM2 (zinc finger MYM-type containing 2)
- ZMYM3 (zinc finger MYM-type containing 3)

Gene list: TSPYL6
